GO term: negative regulation of DNA-templated transcription, elongation
Species: Sus scrofa
Database: Gene Ontology annotations
Description: Any process that stops, prevents, or reduces the frequency, rate or extent of transcription elongation, the extension of an RNA molecule after transcription initiation and promoter clearance by the addition of ribonucleotides catalyzed by a DNA-dependent RNA polymerase.
Identifier: GO:0032785
Synonyms: negative regulation of DNA-dependent transcription, elongation; negative regulation of transcription elongation, DNA-dependent
Parent terms: is a regulation of DNA-templated transcription elongation; is a negative regulation of DNA-templated transcription
Regulates: negatively regulates DNA-templated transcription elongation
Child terms with annotated genes: negative regulation of transcription elongation by RNA polymerase II (9)
Aspect: biological process
Evidence codes: IBA biological aspect of ancestor; IEA electronic annotation

Genes annotated directly (6):
- SUPT4H1 (SPT4 homolog, DSIF elongation factor subunit): involved in, IEA
- SUPT5H (SPT5 homolog, DSIF elongation factor subunit): involved in, IEA
- WDR82 (WD repeat domain 82): involved in, IEA
- ZC3H4 (zinc finger CCCH-type containing 4): involved in, IBA; IEA
- ZC3H6 (zinc finger CCCH-type containing 6): involved in, IBA
- ZC3H8 (zinc finger CCCH-type containing 8): involved in, IBA

Further genes annotated to more specific terms (9):
HEXIM1, LOC102165761, NELFB, NELFCD, NELFE, PARP1, PPP1R10, RECQL5, RNF8
